autosomal recessive osteopetrosis 7
Homo sapiens, GenCC gene-disease validity submissions

Identifier: MONDO:0012859

Genes (1):
- TNFRSF11A (TNF receptor superfamily member 11a): strong (autosomal recessive, Ambry Genetics); strong (autosomal recessive, Genomics England PanelApp); strong (autosomal recessive, Labcorp Genetics (formerly Invitae)) PMID:10677500 PMID:18606301; supportive (autosomal recessive, Orphanet) PMID:18606301; 1 more
